# isoprenoid metabolic process

Organism: Danio rerio
Source: Gene Ontology annotations
Aspect: biological process
Evidence codes: IEA electronic annotation

The chemical reactions and pathways involving isoprenoid compounds, isoprene (2-methylbuta-1,3-diene) or compounds containing or derived from linked isoprene (3-methyl-2-butenylene) residues.

Genes annotated directly (1):
- ggps1 (geranylgeranyl diphosphate synthase 1): involved in, IEA

Further genes annotated to more specific terms (30):
- cyp26a1 (cytochrome P450 family 26 subfamily A member 1)
- rdh14b (retinol dehydrogenase 14b)
- si:dkey-177p2.18 (si:dkey-177p2.18)
- bco2a (beta-carotene oxygenase 2a)
- dgat2 (diacylglycerol O-acyltransferase 2)
- hmgcra (3-hydroxy-3-methylglutaryl-CoA reductase a)
- rdh8b (retinol dehydrogenase 8b)
- rpe65b (retinoid isomerohydrolase RPE65 b)
- aldh8a1 (aldehyde dehydrogenase 8 family, member A1)
- cyp26b1 (cytochrome P450 family 26 subfamily B member 1)
- cobll1a (cordon-bleu WH2 repeat protein like 1a)
- lrata (lecithin retinol acyltransferase a)
- mvda (mevalonate (diphospho) decarboxylase a)
- hmgcs1 (3-hydroxy-3-methylglutaryl-CoA synthase 1 (soluble))
- rdh10b (retinol dehydrogenase 10b)
- plpp6 (phospholipid phosphatase 6)
- rpe65a (retinoid isomerohydrolase RPE65 a)
- si:dkey-73n8.3 (si:dkey-73n8.3)
- fdft1 (farnesyl-diphosphate farnesyltransferase 1)
- si:dkey-94e7.2 (si:dkey-94e7.2)
- si:dkey-30k22.5 (si:dkey-30k22.5)
- retsat.2 (retinol saturase, tandem duplicate 2)
- rpe65c (retinoid isomerohydrolase RPE65 c)
- rdh12 (retinol dehydrogenase 12)
- rdh12l (retinol dehydrogenase 12, like)
- crppa (CDP-L-ribitol pyrophosphorylase A)
- rdh20 (retinol dehydrogenase 20)
- idi1 (isopentenyl-diphosphate delta isomerase 1)
- lratb.1 (lecithin retinol acyltransferase b, tandem duplicate 1)
- hmgcrb (3-hydroxy-3-methylglutaryl-CoA reductase b)

Identifier: GO:0006720
Synonyms: isoprenoid metabolism
Parent terms: is a lipid metabolic process
Child terms with annotated genes: terpenoid metabolic process (24); isoprenoid biosynthetic process (10); isoprenoid catabolic process (4); terpene metabolic process (1)
